CHCHD10
Homo sapiens, miEAA, NPInter mature

microRNAs (47):
hsa-miR-103a-2-5p, hsa-miR-1225-3p, hsa-miR-125b-1-3p, hsa-miR-1271-3p, hsa-miR-1275, hsa-miR-1286, hsa-miR-130a-3p, hsa-miR-139-3p, hsa-miR-15b-5p, hsa-miR-16-1-3p, hsa-miR-187-3p, hsa-miR-1914-3p, hsa-miR-193b-3p, hsa-miR-195-3p, hsa-miR-2113, hsa-miR-221-3p, hsa-miR-23a-3p, hsa-miR-23b-3p, hsa-miR-25-3p, hsa-miR-302f, hsa-miR-3130-3p, hsa-miR-32-3p, hsa-miR-323a-3p, hsa-miR-324-3p, hsa-miR-338-3p,
hsa-miR-363-3p, hsa-miR-367-3p, hsa-miR-371a-3p, hsa-miR-424-5p, hsa-miR-4285, hsa-miR-431-3p, hsa-miR-448, hsa-miR-490-3p, hsa-miR-497-3p, hsa-miR-503-3p, hsa-miR-507, hsa-miR-532-3p, hsa-miR-557, hsa-miR-592, hsa-miR-599, hsa-miR-601, hsa-miR-615-3p, hsa-miR-635, hsa-miR-6893-3p, hsa-miR-92a-1-5p, hsa-miR-92b-3p, hsa-miR-96-5p
